maintenance of protein location in cell cortex
Candida albicans SC5314, Gene Ontology annotations

A process in which a protein or protein complex is maintained in a specific location in the cell cortex.

Identifier: GO:0032065
Parent terms: is a maintenance of protein location in cell
Child terms with annotated genes: maintenance of protein location in cell cortex of cell tip (2)
Aspect: biological process
Evidence codes: IEA electronic annotation

Genes annotated directly (1):
- NUM11: acts upstream of or within, IEA

Further genes annotated to more specific terms (2):
ACF2, CBK1
